Disease: Aortic valve calcification
Species: Homo sapiens
Database: DisGeNET, curated associations
UMLS: C0428791
Class: Disease or Syndrome

Associated genes (7):
- NOTCH1 (notch receptor 1): score 0.65; CTD, ORPHANET; 1 papers
- TP53 (tumor protein p53): score 0.50; CTD; 1 papers
- NKX2-5 (NK2 homeobox 5): score 0.40; ORPHANET; 1 papers
- SMAD6 (SMAD family member 6): score 0.40; ORPHANET; 1 papers
- GATA5 (GATA binding protein 5): score 0.40; ORPHANET; 1 papers
- AKT1 (AKT serine/threonine kinase 1): score 0.30; CTD; 1 papers
- SLC20A1 (solute carrier family 20 member 1): score 0.30; CTD; 1 papers
